Disease: Gliosis
Species: Homo sapiens
Database: Rat Genome Database disease ontology annotations
Description: The production of a dense fibrous network of neuroglia; includes astrocytosis, which is a proliferation of astrocytes in the area of a degenerative lesion.
Identifier: DOID:9007402
Synonyms: Astrocytosis; astrogliosis; Glioses; reactive astrogliosis
Parent terms: is a Pathologic Processes
Evidence codes: EXP inferred from experiment; IAGP association of genotype and phenotype; IDA direct assay; ISO sequence orthology

Genes annotated directly (51):
- ADK (adenosine kinase): ISO PMID:21964979
- ANGPT1 (angiopoietin 1): EXP from CTD PMID:30476904
- APP (amyloid beta precursor protein): EXP from CTD PMID:27567873
- ATP7A (ATPase copper transporting alpha): IAGP from ClinVar PMID:18414213
- ATRX (ATRX chromatin remodeler): IAGP from ClinVar PMID:23352163
- BDNF (brain derived neurotrophic factor): EXP from CTD PMID:21087489
- BMP4 (bone morphogenetic protein 4): ISO PMID:17696121
- BMP7 (bone morphogenetic protein 7): ISO PMID:17696121
- CACNA1A (calcium voltage-gated channel subunit alpha1 A): IAGP from ClinVar PMID:18597946
- CD82 (CD82 molecule): ISO PMID:15277499
- CPT2 (carnitine palmitoyltransferase 2): IAGP from ClinVar PMID:10090476
- CYP27A1 (cytochrome P450 family 27 subfamily A member 1): IAGP from ClinVar PMID:10406988
- DYRK1A (dual specificity tyrosine phosphorylation regulated kinase 1A): IAGP from ClinVar PMID:25741868
- EPHA4 (EPH receptor A4): ISO PMID:15537875
- FGF2 (fibroblast growth factor 2): EXP from CTD PMID:21087489
- GFAP (glial fibrillary acidic protein): EXP from CTD PMID:12183020
- GRM8 (glutamate metabotropic receptor 8): EXP from CTD PMID:11226630
- HIVEP2 (HIVEP zinc finger 2): IAGP from ClinVar PMID:28492532
- IARS2 (isoleucyl-tRNA synthetase 2, mitochondrial): IAGP from ClinVar PMID:25741868
- ITGA1 (integrin subunit alpha 1): EXP from CTD PMID:12851778
- ITGA2 (integrin subunit alpha 2): EXP from CTD PMID:12851778
- ITGA4 (integrin subunit alpha 4): EXP from CTD PMID:12851778
- ITGA5 (integrin subunit alpha 5): EXP from CTD PMID:12851778
- ITGB1 (integrin subunit beta 1): EXP from CTD PMID:12851778
- ITGB3 (integrin subunit beta 3): EXP from CTD PMID:12851778
- ITGB4 (integrin subunit beta 4): EXP from CTD PMID:12851778
- KCNK3 (potassium two pore domain channel subfamily K member 3): EXP from CTD PMID:18671295
- KCNN4 (potassium calcium-activated channel subfamily N member 4): ameliorates, ISO PMID:27174668
- LAMC1 (laminin subunit gamma 1): EXP from CTD PMID:30476904
- LEPR (leptin receptor): EXP from CTD PMID:29191728
- MAPK1 (mitogen-activated protein kinase 1): EXP from CTD PMID:19402951
- MAPK3 (mitogen-activated protein kinase 3): EXP from CTD PMID:19402951
- MAPT (microtubule associated protein tau): IDA PMID:19155101
- NAA10 (N-alpha-acetyltransferase 10, NatA catalytic subunit): IAGP from ClinVar PMID:25099252
- ODAD3 (outer dynein arm docking complex subunit 3): IAGP from ClinVar PMID:25192045
- PEX6 (peroxisomal biogenesis factor 6): IAGP from ClinVar PMID:19877282
- POMGNT1 (protein O-linked mannose N-acetylglucosaminyltransferase 1 (beta 1,2-)): ISO PMID:21970971
- PROC (protein C, inactivator of coagulation factors Va and VIIIa): IAGP from ClinVar PMID:24796542
- PSEN1 (presenilin 1): EXP from CTD PMID:27567873
- PTCH1 (patched 1): IAGP from ClinVar PMID:25637381
- PTEN (phosphatase and tensin homolog): IAGP from ClinVar PMID:20301661
- RAB5C (RAB5C, member RAS oncogene family): IAGP from ClinVar PMID:25741868
- SLC13A5 (solute carrier family 13 member 5): IAGP from ClinVar PMID:25741868
- SNCG (synuclein gamma): ISO PMID:19246516
- SOD1 (superoxide dismutase 1): EXP from CTD PMID:24918341
- TNFRSF21 (TNF receptor superfamily member 21): EXP from CTD PMID:24113175
- TNR (tenascin R): EXP from CTD PMID:15120744
- TUBB2A (tubulin beta 2A class IIa): IAGP from ClinVar PMID:25741868
- VIM (vimentin): ISO PMID:15684657; ISO PMID:21958862
- VIP (vasoactive intestinal peptide): ISO PMID:21281617
- ZEB2 (zinc finger E-box binding homeobox 2): ISO PMID:34852714

Genes annotated directly: IAGP from ClinVar (6):
ABCA4, ATP13A2, GATA3, MBD5, MED13L, TRRAP

Shown not to apply (1):
- EPHA4 : no association, ISO PMID:20170651
